Heteromys anomalus: curated Gene Ontology annotations
Source: UniProt-GOA
Evidence codes: ISS sequence or structural similarity

mitochondrial inner membrane (cellular component, GO:0005743)
- MT-CYB (Cytochrome b): located in, ISS
